# DCTPP1

Organism: Homo sapiens
Source: miEAA, miRTarBase mature

microRNAs (33):
- hsa-let-7b-5p
- hsa-miR-1-3p
- hsa-miR-106b-5p
- hsa-miR-1324
- hsa-miR-149-5p
- hsa-miR-17-5p
- hsa-miR-26b-5p
- hsa-miR-298
- hsa-miR-34a-5p
- hsa-miR-3616-5p
- hsa-miR-378a-3p
- hsa-miR-378b
- hsa-miR-378c
- hsa-miR-378d
- hsa-miR-378e
- hsa-miR-378f
- hsa-miR-378h
- hsa-miR-378i
- hsa-miR-422a
- hsa-miR-4638-3p
- hsa-miR-4729
- hsa-miR-4775
- hsa-miR-4795-5p
- hsa-miR-513b-3p
- hsa-miR-519a-3p
- hsa-miR-519b-3p
- hsa-miR-519c-3p
- hsa-miR-5696
- hsa-miR-573
- hsa-miR-615-3p
- hsa-miR-616-3p
- hsa-miR-6869-5p
- hsa-miR-8081
